Organism: Homo sapiens
Source: Harmonizome dataset CTD Gene-Chemical Interactions
Set type: chemical
Association: gene-chemical associations by manual literature curation
Measurement: association by literature curation

Genes (9):
AKT1, COX4I1, GRN, MT-CO1, NRF1, SDHA, TFAM, TH, UQCRC2

Gene set: 1-methyl-4-phenyl-2,3-dihydropyridinium
Link: http://ctdbase.org/detail.go?type=chem&acc=C044755
